microRNA: hsa-miR-6724-5p
Species: Homo sapiens
Database: DIANA-TarBase v9

Targets supported by PAR-CLIP (2):
PAFAH2, ELK4

Targets supported by qCLASH (1):
MT-ND4
